retinal dehydrogenase (NAD+) activity
Drosophila melanogaster, Gene Ontology annotations

Catalysis of the reaction: retinal + NAD+ + H2O = retinoate + NADH. Acts on both 11-trans and 13-cis forms of retinal.

Identifier: GO:0001758
Parent terms: is a aldehyde dehydrogenase (NAD+) activity
Aspect: molecular function
Evidence codes: IEA electronic annotation; ISS sequence or structural similarity

Genes annotated directly (1):
- CG31075 (uncharacterized protein): enables, ISS; IEA
